Relations of Homo sapiens RNF4 in curated interaction databases, through Pathway Commons (part 1 of 2)

RNF4 interacts with AAAS (BioGRID) [PMID 29180619]; AAR2 (BioGRID) [PMID 29180619]; ABCB10 (BioGRID) [PMID 29180619]; ABCB7 (BioGRID) [PMID 29180619]; ABCB8 (BioGRID) [PMID 29180619]; ABCD1 (BioGRID) [PMID 29180619]; ABCD3 (BioGRID) [PMID 29180619]; ABCF2 (BioGRID) [PMID 29180619]; ABHD16A (BioGRID) [PMID 29180619]; ABHD6 (BioGRID) [PMID 29180619]; ABLIM1 (BioGRID) [PMID 29180619]; ACSL3 (BioGRID) [PMID 29180619]; ACSL4 (BioGRID) [PMID 32521226]; ACSL5 (BioGRID) [PMID 29180619]; ACTB (IntAct/BioGRID) [PMID 29180619, 32296183, 32521226]; ACTC1 (BioGRID) [PMID 32521226]; ACTN1 (BioGRID) [PMID 29180619]; ACTN4 (BioGRID) [PMID 29180619, 32521226]; ACVR1 (BioGRID) [PMID 29180619]; ADAM10 (BioGRID) [PMID 29180619]; ADAM17 (BioGRID) [PMID 29180619]; ADAM9 (BioGRID) [PMID 29180619]; ADISSP (BioGRID) [PMID 29180619]; ADPGK (BioGRID) [PMID 29180619]; AFDN (BioGRID) [PMID 29180619].
RNF4 interacts with AFG3L2 (BioGRID) [PMID 29180619]; AGPAT5 (BioGRID) [PMID 29180619]; AGPS (BioGRID) [PMID 29180619]; AGTRAP (BioGRID) [PMID 29180619]; AHCTF1 (BioGRID) [PMID 29180619]; AHNAK (BioGRID) [PMID 29180619]; AIM2 (BioGRID) [PMID 32296183]; AKAP17A (IntAct/BioGRID) [PMID 32296183]; ALCAM (BioGRID) [PMID 29180619]; ALDH3A2 (BioGRID) [PMID 29180619]; ALDOA (BioGRID) [PMID 29180619]; ALG1 (BioGRID) [PMID 29180619]; ALG5 (BioGRID) [PMID 29180619]; ALG9 (BioGRID) [PMID 29180619]; ALOX12B (BioGRID) [PMID 32521226]; AMFR (BioGRID) [PMID 29180619]; AMIGO2 (BioGRID) [PMID 29180619]; AMOT (BioGRID) [PMID 29180619]; ANAPC1 (BioGRID) [PMID 29180619]; ANAPC4 (BioGRID) [PMID 29180619]; ANO10 (BioGRID) [PMID 29180619]; ANTXR1 (BioGRID) [PMID 29180619]; AP2A1 (BioGRID) [PMID 29180619]; AP2A2 (BioGRID) [PMID 29180619]; AP2S1 (BioGRID) [PMID 29180619].
RNF4 interacts with AP3D1 (BioGRID) [PMID 29180619]; AP3S1 (BioGRID) [PMID 29180619]; APEX1 (BioGRID) [PMID 20696907]; APMAP (BioGRID) [PMID 29180619]; APOBEC3B (BioGRID) [PMID 29180619]; AQR (BioGRID) [PMID 29180619]; AR (BioGRID/HPRD) [PMID 9710597, 10617653, 11719514]; ARF5 (BioGRID) [PMID 29180619]; ARID1B (BioGRID) [PMID 29180619]; ARID3C (IntAct/BioGRID) [PMID 32296183]; ARID5B (BioGRID) [PMID 29180619]; ARK2N (IntAct/BioGRID) [PMID 32296183]; ARL1 (BioGRID) [PMID 29180619]; ARL14EP (BioGRID) [PMID 33961781]; ARL6IP1 (BioGRID) [PMID 29180619]; ARL6IP5 (BioGRID) [PMID 29180619]; ARL6IP6 (BioGRID) [PMID 29180619]; ARL8B (BioGRID) [PMID 29180619]; ASPH (BioGRID) [PMID 29180619]; ASPHD2 (BioGRID) [PMID 29180619]; ATF1 (BioGRID) [PMID 32521226]; ATF2 (IntAct/BioGRID) [PMID 32296183]; ATF4 (BioGRID) [PMID 29180619]; ATF6 (BioGRID) [PMID 29180619]; ATF7IP (BioGRID) [PMID 33961781].
RNF4 interacts with ATL1 (BioGRID) [PMID 29180619]; ATL2 (BioGRID) [PMID 29180619]; ATL3 (BioGRID) [PMID 29180619]; ATN1 (BioGRID) [PMID 29180619]; ATP1A1 (BioGRID) [PMID 29180619]; ATP1B1 (BioGRID) [PMID 29180619]; ATP1B3 (BioGRID) [PMID 29180619]; ATP2A2 (BioGRID) [PMID 29180619]; ATP2B1 (BioGRID) [PMID 29180619]; ATP2C1 (BioGRID) [PMID 29180619]; ATP5F1B (BioGRID) [PMID 29180619]; ATP5MF (BioGRID) [PMID 29180619]; ATP6AP1 (BioGRID) [PMID 29180619]; ATP6AP2 (BioGRID) [PMID 29180619]; ATP6V1H (BioGRID) [PMID 29180619]; ATRN (BioGRID) [PMID 29180619]; ATXN1 (BioGRID) [PMID 24882209]; ATXN2 (BioGRID) [PMID 29180619]; ATXN2L (BioGRID) [PMID 29180619]; ATXN7 (BioGRID) [PMID 30559154]; AUP1 (BioGRID) [PMID 29180619]; AUTS2 (BioGRID) [PMID 29180619]; AXIN1 (BioGRID) [PMID 29180619]; AXL (BioGRID) [PMID 29180619]; B4GALT1 (BioGRID) [PMID 29180619].
RNF4 interacts with BAG6 (BioGRID) [PMID 29180619]; BAK1 (BioGRID) [PMID 29180619]; BAX (BioGRID) [PMID 29180619]; BAZ1B (BioGRID) [PMID 29180619]; BCAM (BioGRID) [PMID 29180619]; BCAP29 (BioGRID) [PMID 29180619]; BCAP31 (BioGRID) [PMID 29180619]; BCL2L1 (IntAct/BioGRID) [PMID 29180619, 32296183]; BCLAF1 (BioGRID) [PMID 29180619]; BET1 (BioGRID) [PMID 29180619]; BLK (BioGRID) [PMID 33961781]; BLM (BioGRID) [PMID 29180619, 34868226]; BMP2K (BioGRID) [PMID 29180619]; BNIP1 (BioGRID) [PMID 29180619]; BRAT1 (BioGRID) [PMID 29180619]; BRD4 (BioGRID) [PMID 29180619]; BSG (BioGRID) [PMID 29180619]; BTBD1 (IntAct/BioGRID) [PMID 32296183]; BTBD3 (IntAct/BioGRID) [PMID 32296183]; C14orf119 (IntAct/BioGRID) [PMID 32296183]; C1orf35 (BioGRID) [PMID 29180619]; C1orf43 (BioGRID) [PMID 29180619]; C5orf15 (BioGRID) [PMID 29180619]; C6orf120 (BioGRID) [PMID 29180619]; C6orf89 (BioGRID) [PMID 29180619].
RNF4 interacts with CA12 (BioGRID) [PMID 29180619]; CA2 (BioGRID) [PMID 29180619]; CADM1 (BioGRID) [PMID 29180619]; CADM3 (BioGRID) [PMID 29180619]; CADM4 (BioGRID) [PMID 29180619]; CALML5 (BioGRID) [PMID 29180619]; CALR (BioGRID) [PMID 29180619]; CAMK2B (IntAct/BioGRID) [PMID 32296183]; CAMK2D (IntAct/BioGRID) [PMID 32296183]; CAMK2G (BioGRID) [PMID 29180619]; CAMLG (BioGRID) [PMID 29180619]; CANX (BioGRID) [PMID 29180619]; CASP14 (BioGRID) [PMID 29180619]; CASZ1 (BioGRID) [PMID 29180619]; CAT (BioGRID) [PMID 29180619]; CAV1 (BioGRID) [PMID 29180619]; CAVIN1 (BioGRID) [PMID 29180619]; CBL (BioGRID) [PMID 29180619]; CBLL1 (BioGRID) [PMID 29180619]; CBX1 (BioGRID) [PMID 29180619]; CBX3 (BioGRID) [PMID 29180619]; CBX4 (BioGRID) [PMID 29180619]; CBX5 (BioGRID) [PMID 29180619]; CCDC50 (BioGRID) [PMID 29180619]; CCDC85C (BioGRID) [PMID 29180619].
RNF4 interacts with CCL2 (IntAct/BioGRID) [PMID 32296183]; CCNL1 (BioGRID) [PMID 29180619]; CCNT1 (BioGRID) [PMID 29180619]; CCNT2 (BioGRID) [PMID 29180619]; CCNY (BioGRID) [PMID 29180619]; CCSER2 (BioGRID) [PMID 29180619]; CD151 (BioGRID) [PMID 29180619]; CD276 (BioGRID) [PMID 29180619]; CD40 (BioGRID) [PMID 29180619]; CD44 (BioGRID) [PMID 29180619]; CD46 (BioGRID) [PMID 29180619]; CD47 (BioGRID) [PMID 29180619]; CD59 (BioGRID) [PMID 29180619]; CD70 (BioGRID) [PMID 29180619]; CD81 (BioGRID) [PMID 29180619]; CD9 (BioGRID) [PMID 29180619]; CDC20 (BioGRID) [PMID 29180619]; CDC42 (BioGRID) [PMID 29180619]; CDH2 (BioGRID) [PMID 29180619]; CDIPT (BioGRID) [PMID 29180619]; CDK1 (BioGRID) [PMID 29180619]; CDK12 (BioGRID) [PMID 29180619]; CDKN1A (BioGRID) [PMID 29180619]; CDKN1B (BioGRID) [PMID 35926659]; CDX2 (BioGRID) [PMID 29180619].
RNF4 interacts with CEBPZ (BioGRID) [PMID 29180619]; CEMIP2 (BioGRID) [PMID 29180619]; CENPC (BioGRID) [PMID 29180619]; CENPI (BioGRID) [PMID 29180619]; CENPVL1 (BioGRID) [PMID 29180619]; CERS2 (BioGRID) [PMID 29180619]; CFL2 (IntAct/BioGRID) [PMID 32296183]; CHAMP1 (BioGRID) [PMID 29180619]; CHD1 (BioGRID) [PMID 29180619]; CHD2 (BioGRID) [PMID 29180619]; CHD4 (BioGRID) [PMID 29180619]; CHD8 (BioGRID) [PMID 29180619]; CHERP (BioGRID) [PMID 29180619]; CIP2A (BioGRID) [PMID 29180619]; CITED2 (BioGRID) [PMID 29180619]; CKAP4 (BioGRID) [PMID 29180619]; CKAP5 (BioGRID) [PMID 29180619]; CLASP1 (BioGRID) [PMID 29180619]; CLCC1 (BioGRID) [PMID 29180619]; CLK1 (BioGRID) [PMID 29180619]; CLPTM1 (BioGRID) [PMID 29180619]; CLPTM1L (BioGRID) [PMID 29180619]; CLTC (BioGRID) [PMID 29180619]; CLUH (BioGRID) [PMID 29180619]; CMC2 (BioGRID) [PMID 29180619].
RNF4 interacts with CNEP1R1 (BioGRID) [PMID 29180619]; CNOT1 (BioGRID) [PMID 29180619]; CNTNAP1 (BioGRID) [PMID 29180619]; COMT (BioGRID) [PMID 29180619]; COPB1 (BioGRID) [PMID 29180619]; COPB2 (BioGRID) [PMID 32521226]; COPG1 (BioGRID) [PMID 32521226]; COPZ1 (BioGRID) [PMID 29180619]; COX15 (BioGRID) [PMID 29180619]; COX4I1 (BioGRID) [PMID 29180619]; COX6A1 (BioGRID) [PMID 29180619]; CPD (BioGRID) [PMID 29180619]; CPSF7 (BioGRID) [PMID 29180619]; CREB1 (IntAct/BioGRID) [PMID 32296183]; CREB5 (BioGRID) [PMID 29180619]; CRELD1 (BioGRID) [PMID 29180619]; CSE1L (BioGRID) [PMID 29180619]; CSPG4 (BioGRID) [PMID 29180619]; CTCF (BioGRID) [PMID 29180619]; CTNNB1 (BioGRID) [PMID 27653698, 29180619]; CTSC (BioGRID) [PMID 29180619]; CTTN (BioGRID) [PMID 32521226]; CUL3 (BioGRID) [PMID 35563538]; CXADR (BioGRID) [PMID 29180619]; CYB5A (BioGRID) [PMID 29180619].
RNF4 interacts with CYB5B (BioGRID) [PMID 29180619]; CYB5R3 (BioGRID) [PMID 29180619]; CYBC1 (BioGRID) [PMID 29180619]; CYC1 (BioGRID) [PMID 29180619]; CYCS (BioGRID) [PMID 29180619]; CYFIP1 (BioGRID) [PMID 29180619]; CYFIP2 (BioGRID) [PMID 29180619]; CYP20A1 (BioGRID) [PMID 29180619]; CYP51A1 (BioGRID) [PMID 29180619]; CYRIB (BioGRID) [PMID 29180619]; DAD1 (BioGRID) [PMID 29180619]; DAG1 (BioGRID) [PMID 29180619]; DAXX (IntAct/BioGRID) [PMID 29695423, 32296183]; DCAF1 (BioGRID) [PMID 29180619]; DCAF13 (BioGRID) [PMID 29180619]; DCBLD2 (BioGRID) [PMID 29180619]; DCD (BioGRID) [PMID 29180619]; DCLRE1B (BioGRID) [PMID 29180619]; DDB2 (BioGRID) [PMID 29180619]; DDOST (BioGRID) [PMID 29180619]; DDR2 (BioGRID) [PMID 29180619]; DDRGK1 (BioGRID) [PMID 29180619]; DDX1 (BioGRID) [PMID 32521226]; DDX18 (BioGRID) [PMID 32521226]; DDX27 (BioGRID) [PMID 32521226].
RNF4 interacts with DDX39A (IntAct/BioGRID) [PMID 32296183]; DDX39B (IntAct/BioGRID) [PMID 32296183]; DDX42 (BioGRID) [PMID 29180619]; DDX5 (BioGRID) [PMID 29180619]; DEGS1 (BioGRID) [PMID 29180619]; DERL1 (BioGRID) [PMID 29180619]; DES (IntAct/BioGRID) [PMID 32296183]; DESI1 (IntAct/BioGRID) [PMID 32296183]; DGKE (BioGRID) [PMID 29180619]; DHCR24 (BioGRID) [PMID 29180619]; DHCR7 (BioGRID) [PMID 29180619]; DHFR (BioGRID) [PMID 29180619]; DHRS7 (BioGRID) [PMID 29180619]; DHX15 (BioGRID) [PMID 29180619]; DHX9 (BioGRID) [PMID 29180619]; DLGAP3 (BioGRID) [PMID 29180619]; DNAJB12 (BioGRID) [PMID 29180619]; DNAJB2 (BioGRID) [PMID 29180619]; DNAJC1 (BioGRID) [PMID 29180619]; DNAJC10 (BioGRID) [PMID 29180619]; DNAJC13 (BioGRID) [PMID 29180619]; DNMT1 (BioGRID) [PMID 29634367]; DNTTIP2 (BioGRID) [PMID 29180619]; DOCK7 (BioGRID) [PMID 29180619]; DPY19L1 (BioGRID) [PMID 29180619].
RNF4 interacts with DSC1 (BioGRID) [PMID 29180619]; DSG1 (BioGRID) [PMID 29180619]; DSG2 (BioGRID) [PMID 29180619]; DSP (BioGRID) [PMID 29180619]; DTX3L (BioGRID) [PMID 29180619]; DUSP11 (BioGRID) [PMID 29180619]; DYRK1A (BioGRID) [PMID 29180619]; E2F1 (BIND) [PMID 12808131]; EBNA1BP2 (BioGRID) [PMID 29180619]; EBP (BioGRID) [PMID 29180619]; EEF1D (BioGRID) [PMID 29180619]; EEF1G (BioGRID) [PMID 29180619]; EEF2 (BioGRID) [PMID 29180619]; EFNB1 (BioGRID) [PMID 29180619]; EFTUD2 (BioGRID) [PMID 29180619]; EHHADH (IntAct/BioGRID) [PMID 32296183]; EI24 (BioGRID) [PMID 29180619]; EIF2A (BioGRID) [PMID 32360601]; EIF3E (BioGRID) [PMID 29180619]; EIF3I (BioGRID) [PMID 29180619]; EIF3J (BioGRID) [PMID 33961781]; EIF3L (BioGRID) [PMID 29180619]; EIF4G1 (BioGRID) [PMID 29180619, 32521226]; ELAVL1 (BioGRID) [PMID 32521226]; ELMOD2 (BioGRID) [PMID 29180619].
RNF4 interacts with ELOA (BioGRID) [PMID 29180619]; ELOVL1 (BioGRID) [PMID 29180619]; EMC3 (BioGRID) [PMID 29180619]; EMC4 (BioGRID) [PMID 29180619]; EMC6 (BioGRID) [PMID 29180619]; EMC8 (BioGRID) [PMID 29180619]; EMD (BioGRID) [PMID 29180619]; ENDOD1 (BioGRID) [PMID 29180619]; ENO1 (BioGRID) [PMID 29180619]; EPHB2 (BioGRID) [PMID 29180619]; EPHX1 (BioGRID) [PMID 29180619]; EPM2AIP1 (BioGRID) [PMID 29180619]; ERC2 (BioGRID) [PMID 29180619]; ERCC4 (BioGRID) [PMID 29180619]; ERGIC1 (BioGRID) [PMID 29180619]; ERGIC2 (BioGRID) [PMID 29180619]; ERGIC3 (BioGRID) [PMID 29180619]; ERLIN1 (BioGRID) [PMID 29180619]; ESR1 (BioGRID/HPRD) [PMID 9710597, 11696545]; ESRRA (IntAct/BioGRID) [PMID 32296183]; ESYT1 (BioGRID) [PMID 29180619]; ESYT2 (BioGRID) [PMID 29180619]; EXOC4 (BioGRID) [PMID 29180619]; EXOC8 (BioGRID) [PMID 29180619]; EXT2 (BioGRID) [PMID 29180619].
RNF4 interacts with FABP5 (BioGRID) [PMID 29180619]; FADD (IntAct/BioGRID) [PMID 32296183]; FADS1 (BioGRID) [PMID 29180619]; FADS2 (BioGRID) [PMID 29180619]; FADS3 (BioGRID) [PMID 29180619]; FAF2 (BioGRID) [PMID 29180619]; FAM111A (BioGRID) [PMID 29180619]; FAM118A (IntAct/BioGRID) [PMID 32296183]; FAM131B (BioGRID) [PMID 29180619]; FAM20B (BioGRID) [PMID 29180619]; FAM234A (BioGRID) [PMID 29180619]; FAM241A (BioGRID) [PMID 29180619]; FAM241B (BioGRID) [PMID 29180619]; FAM3C (BioGRID) [PMID 29180619]; FAM76B (BioGRID) [PMID 29180619]; FAM9A (IntAct/BioGRID) [PMID 32296183]; FANCA (BioGRID) [PMID 25751062]; FANCI (BioGRID) [PMID 29180619]; FAR1 (BioGRID) [PMID 29180619]; FASN (BioGRID) [PMID 29180619]; FASTKD2 (BioGRID) [PMID 29180619]; FASTKD5 (BioGRID) [PMID 29180619]; FBL (BioGRID) [PMID 29180619, 32521226]; FBN2 (BioGRID) [PMID 29180619]; FBRS (BioGRID) [PMID 29180619].
RNF4 interacts with FBXO11 (BioGRID) [PMID 29180619]; FDFT1 (BioGRID) [PMID 29180619]; FGFRL1 (BioGRID) [PMID 29180619]; FHOD1 (BioGRID) [PMID 29180619]; FKBP6 (IntAct/BioGRID) [PMID 32296183]; FLNA (BioGRID) [PMID 29180619]; FLNC (BioGRID) [PMID 29180619]; FLOT1 (BioGRID) [PMID 29180619]; FLOT2 (BioGRID) [PMID 29180619]; FLYWCH1 (BioGRID) [PMID 29180619]; FNDC3A (BioGRID) [PMID 29180619]; FNDC3B (BioGRID) [PMID 29180619]; FOXA2 (BioGRID) [PMID 29180619]; FOXG1 (BioGRID) [PMID 29180619]; FOXJ2 (BioGRID) [PMID 29180619]; FUS (BioGRID) [PMID 32521226]; FUT8 (BioGRID) [PMID 29180619]; GALNT14 (BioGRID) [PMID 29180619]; GALNT2 (BioGRID) [PMID 29180619]; GALNT7 (BioGRID) [PMID 29180619]; GAMT (BioGRID) [PMID 33961781]; GANAB (BioGRID) [PMID 29180619]; GAPDH (BioGRID) [PMID 29180619]; GAPVD1 (BioGRID) [PMID 29180619]; GATA3 (BioGRID) [PMID 29180619].
RNF4 interacts with GBF1 (BioGRID) [PMID 29180619]; GDE1 (BioGRID) [PMID 29180619]; GDPD1 (BioGRID) [PMID 29180619]; GEMIN4 (BioGRID) [PMID 29180619]; GEMIN5 (BioGRID) [PMID 29180619]; GGCX (BioGRID) [PMID 29180619]; GHDC (BioGRID) [PMID 29180619]; GHITM (BioGRID) [PMID 29180619]; GLE1 (BioGRID) [PMID 29180619]; GLG1 (BioGRID) [PMID 29180619]; GLI2 (BioGRID) [PMID 29180619]; GLI3 (BioGRID) [PMID 29180619]; GLI4 (BioGRID) [PMID 29180619]; GLIPR1 (BioGRID) [PMID 29180619]; GMCL1 (IntAct/BioGRID) [PMID 32296183]; GNAI3 (BioGRID) [PMID 29180619]; GNAS (BioGRID) [PMID 29180619]; GNPAT (BioGRID) [PMID 29180619]; GOLGA5 (BioGRID) [PMID 29180619]; GOLGA7 (BioGRID) [PMID 29180619]; GOLGB1 (BioGRID) [PMID 29180619]; GOLIM4 (BioGRID) [PMID 29180619]; GOLM2 (BioGRID) [PMID 29180619]; GOLT1B (BioGRID) [PMID 29180619]; GOSR2 (BioGRID) [PMID 29180619].
RNF4 interacts with GPAA1 (BioGRID) [PMID 29180619]; GPAT3 (BioGRID) [PMID 29180619]; GPAT4 (BioGRID) [PMID 29180619]; GPATCH8 (BioGRID) [PMID 29180619]; GPC1 (BioGRID) [PMID 29180619]; GPC6 (BioGRID) [PMID 29180619]; GPI (BioGRID) [PMID 29180619]; GPX1 (BioGRID) [PMID 33961781]; GPX8 (BioGRID) [PMID 29180619]; GRAMD1A (BioGRID) [PMID 29180619]; GRN (BioGRID) [PMID 29180619]; GSC2 (HPRD) [PMID 10822263]; GSE1 (BioGRID) [PMID 29180619]; GSX2 (BioGRID) [PMID 33961781]; GTF2A1 (BioGRID) [PMID 29180619]; GTF2H4 (BioGRID) [PMID 29180619]; GTF3C3 (BioGRID) [PMID 29180619]; GTF3C4 (BioGRID) [PMID 29180619]; GTPBP4 (BioGRID) [PMID 32521226]; GYS1 (BioGRID) [PMID 32521226]; GZF1 (BioGRID) [PMID 29180619]; H1-0 (BioGRID) [PMID 29180619]; H1-1 (BioGRID) [PMID 29180619]; H1-10 (BioGRID) [PMID 29180619]; H1-2 (BioGRID) [PMID 29180619].
RNF4 interacts with H2AC20 (BioGRID) [PMID 32521226]; H2AZ1 (BioGRID) [PMID 29180619]; H2BC10 (BioGRID) [PMID 32521226]; H2BC4 (BioGRID) [PMID 32521226]; H2BC6 (BioGRID) [PMID 32521226]; H2BC7 (BioGRID) [PMID 32521226]; H2BC8 (BioGRID) [PMID 32521226]; H3-3A (BioGRID) [PMID 32521226]; H3-3B (BioGRID) [PMID 32521226]; H3C1 (BioGRID) [PMID 29180619]; H3C10 (BioGRID) [PMID 29180619]; H3C11 (BioGRID) [PMID 29180619]; H3C12 (BioGRID) [PMID 29180619]; H3C13 (BioGRID) [PMID 24714598, 29180619]; H3C14 (BioGRID) [PMID 24714598, 29180619]; H3C15 (BioGRID) [PMID 24714598, 29180619]; H3C2 (BioGRID) [PMID 29180619]; H3C3 (BioGRID) [PMID 29180619]; H3C4 (BioGRID) [PMID 29180619]; H3C6 (BioGRID) [PMID 29180619]; H3C7 (BioGRID) [PMID 29180619]; H3C8 (BioGRID) [PMID 29180619]; H4C1 (BioGRID) [PMID 29180619, 32521226]; H4C11 (BioGRID) [PMID 29180619, 32521226]; H4C12 (BioGRID) [PMID 29180619, 32521226].
RNF4 interacts with H4C13 (BioGRID) [PMID 29180619, 32521226]; H4C14 (BioGRID) [PMID 29180619, 32521226]; H4C15 (BioGRID) [PMID 29180619, 32521226]; H4C16 (BioGRID) [PMID 29180619, 32521226]; H4C2 (BioGRID) [PMID 29180619, 32521226]; H4C3 (BioGRID) [PMID 29180619, 32521226]; H4C4 (BioGRID) [PMID 29180619, 32521226]; H4C5 (BioGRID) [PMID 29180619, 32521226]; H4C6 (BioGRID) [PMID 29180619, 32521226]; H4C8 (BioGRID) [PMID 29180619, 32521226]; H4C9 (BioGRID) [PMID 29180619, 32521226]; HACD3 (BioGRID) [PMID 29180619]; HAGH (BioGRID) [PMID 29180619]; HAT1 (BioGRID) [PMID 29180619]; HCFC1 (BioGRID) [PMID 29180619]; HEATR1 (BioGRID) [PMID 29180619]; HERC4 (BioGRID) [PMID 29180619]; HERPUD1 (BioGRID) [PMID 29180619]; HGS (IntAct/BioGRID) [PMID 32296183]; HIF1A (BioGRID) [PMID 29180619]; HIF1AN (BioGRID) [PMID 29371964]; HINT1 (BioGRID) [PMID 29180619]; HINT2 (BioGRID) [PMID 29180619]; HJURP (BioGRID) [PMID 29180619]; HLA-A (BioGRID) [PMID 29180619].
RNF4 interacts with HLA-B (BioGRID) [PMID 29180619]; HLA-C (BioGRID) [PMID 29180619]; HM13 (BioGRID) [PMID 29180619]; HMGA1 (HPRD) [PMID 10713105]; HMGB1 (BioGRID) [PMID 29180619]; HMOX1 (BioGRID) [PMID 29180619]; HMOX2 (BioGRID) [PMID 29180619]; HNF4A (BioGRID) [PMID 22505616]; HNRNPA0 (BioGRID) [PMID 32521226]; HNRNPA1 (BioGRID) [PMID 29180619, 32521226]; HNRNPA2B1 (BioGRID) [PMID 29180619, 32521226]; HNRNPA3 (BioGRID) [PMID 29180619, 32521226]; HNRNPAB (BioGRID) [PMID 32521226]; HNRNPC (IntAct/BioGRID) [PMID 29180619, 32296183, 32521226]; HNRNPCL1 (IntAct/BioGRID) [PMID 32296183]; HNRNPCL2 (IntAct/BioGRID) [PMID 32296183]; HNRNPD (BioGRID) [PMID 29180619]; HNRNPF (BioGRID) [PMID 29180619]; HNRNPH1 (IntAct/BioGRID) [PMID 32296183]; HNRNPH3 (BioGRID) [PMID 29180619]; HNRNPK (IntAct/BioGRID) [PMID 29180619, 32296183]; HNRNPL (BioGRID) [PMID 28611215, 29180619]; HNRNPM (BioGRID) [PMID 29180619, 32521226]; HNRNPR (BioGRID) [PMID 29180619, 32521226]; HNRNPU (BioGRID) [PMID 29180619].
RNF4 interacts with HOXA1 (BioGRID) [PMID 29180619]; HOXA9 (BioGRID) [PMID 29180619]; HP1BP3 (BioGRID) [PMID 29180619]; HSD17B11 (BioGRID) [PMID 29180619]; HSD17B12 (BioGRID) [PMID 29180619]; HSDL1 (BioGRID) [PMID 29180619]; HSP90AB1 (BioGRID) [PMID 29180619]; HSP90B1 (BioGRID) [PMID 29180619]; HSPA5 (BioGRID) [PMID 29180619]; HSPA8 (BioGRID) [PMID 29180619]; HSPA9 (BioGRID) [PMID 29180619]; HSPB1 (BioGRID) [PMID 29180619]; HSPD1 (BioGRID) [PMID 29180619]; IARS1 (BioGRID) [PMID 29180619]; ICMT (BioGRID) [PMID 29180619]; IFI16 (BioGRID) [PMID 29180619]; IGF1R (BioGRID) [PMID 29180619]; IGF2BP2 (BioGRID) [PMID 29180619]; IGF2R (BioGRID) [PMID 29180619]; IGSF3 (BioGRID) [PMID 29180619]; IGSF8 (BioGRID) [PMID 29180619]; IKBKG (IntAct/BioGRID) [PMID 20211142]; IKZF1 (IntAct/BioGRID) [PMID 32296183]; IL17RA (BioGRID) [PMID 29180619]; ILF2 (BioGRID) [PMID 29180619].
RNF4 interacts with ILF3 (BioGRID) [PMID 32521226]; ILVBL (BioGRID) [PMID 29180619]; IMPDH1 (IntAct/BioGRID) [PMID 32296183]; IMPDH2 (BioGRID) [PMID 29180619]; ING3 (BioGRID) [PMID 29180619]; INTS1 (BioGRID) [PMID 29180619]; INTS2 (BioGRID) [PMID 29180619]; INTS3 (BioGRID) [PMID 29180619]; INTS5 (BioGRID) [PMID 29180619]; INTS8 (BioGRID) [PMID 29180619]; IPO5 (BioGRID) [PMID 29180619]; IPO7 (BioGRID) [PMID 29180619]; IPO8 (BioGRID) [PMID 29180619]; IPO9 (BioGRID) [PMID 29180619]; IQSEC1 (BioGRID) [PMID 29180619]; IQSEC2 (BioGRID) [PMID 29180619]; IRS1 (BioGRID) [PMID 29180619]; ITFG1 (BioGRID) [PMID 29180619]; ITGA2 (BioGRID) [PMID 29180619]; ITGA3 (BioGRID) [PMID 29180619]; ITGA5 (BioGRID) [PMID 29180619]; ITGA6 (BioGRID) [PMID 29180619]; ITGAV (BioGRID) [PMID 29180619]; ITGB1 (BioGRID) [PMID 29180619]; ITGB5 (BioGRID) [PMID 29180619].
RNF4 interacts with ITPRIP (BioGRID) [PMID 29180619]; JAGN1 (BioGRID) [PMID 29180619]; JAM3 (BioGRID) [PMID 29180619]; JMJD1C (BioGRID) [PMID 29180619]; JUP (BioGRID) [PMID 29180619]; KAT14 (BioGRID) [PMID 33961781]; KIFAP3 (BioGRID) [PMID 29180619]; KIRREL1 (BioGRID) [PMID 29180619]; KLHL12 (IntAct/BioGRID) [PMID 32296183]; KMT2E (BioGRID) [PMID 29180619]; KMT5A (BioGRID) [PMID 29180619]; KPNA2 (BioGRID) [PMID 32521226]; KPNA3 (BioGRID) [PMID 33961781]; KPNA4 (BioGRID) [PMID 33961781]; KPNB1 (BioGRID) [PMID 29180619]; KPRP (BioGRID) [PMID 29180619]; KRT18 (BioGRID) [PMID 29180619, 32521226]; KRT2 (BioGRID) [PMID 29180619]; KTN1 (BioGRID) [PMID 29180619]; L1CAM (BioGRID) [PMID 29180619]; L3MBTL2 (BioGRID) [PMID 33961781]; LAMB2 (BioGRID) [PMID 29180619]; LAMB3 (BioGRID) [PMID 29180619]; LAMC1 (BioGRID) [PMID 29180619]; LAMP1 (BioGRID) [PMID 29180619].
RNF4 interacts with LAMP2 (BioGRID) [PMID 29180619]; LANCL1 (BioGRID) [PMID 29180619]; LARP4 (BioGRID) [PMID 32521226]; LBR (BioGRID) [PMID 29180619]; LCE1B (IntAct/BioGRID) [PMID 32296183]; LCE1D (IntAct/BioGRID) [PMID 32296183]; LCE1E (IntAct/BioGRID) [PMID 32296183]; LCE1F (IntAct/BioGRID) [PMID 32296183]; LCE2B (IntAct/BioGRID) [PMID 32296183]; LCE2C (IntAct/BioGRID) [PMID 32296183]; LCE2D (IntAct/BioGRID) [PMID 32296183]; LCE3B (IntAct/BioGRID) [PMID 32296183]; LCE5A (IntAct/BioGRID) [PMID 32296183]; LCLAT1 (BioGRID) [PMID 29180619]; LDLR (BioGRID) [PMID 29180619]; LEMD2 (BioGRID) [PMID 29180619]; LEMD3 (BioGRID) [PMID 29180619]; LETM1 (BioGRID) [PMID 29180619]; LGALS1 (BioGRID) [PMID 29180619]; LGALS3 (BioGRID) [PMID 32521226]; LIMA1 (BioGRID) [PMID 32521226]; LIMD1 (BioGRID) [PMID 29180619]; LMAN1 (BioGRID) [PMID 29180619]; LMAN2 (BioGRID) [PMID 29180619]; LMAN2L (BioGRID) [PMID 29180619].
RNF4 interacts with LMF2 (BioGRID) [PMID 29180619]; LMNA (BioGRID) [PMID 29180619]; LMNB1 (BioGRID) [PMID 29180619]; LMNB2 (BioGRID) [PMID 29180619]; LMO7 (BioGRID) [PMID 32521226]; LNPK (BioGRID) [PMID 29180619]; LOX (BioGRID) [PMID 29180619]; LOXL4 (BioGRID) [PMID 29180619]; LPCAT1 (BioGRID) [PMID 29180619]; LPCAT4 (BioGRID) [PMID 29180619]; LPGAT1 (BioGRID) [PMID 29180619]; LRCH1 (BioGRID) [PMID 29180619]; LRP1 (BioGRID) [PMID 29180619]; LRPAP1 (BioGRID) [PMID 29180619]; LRRC59 (BioGRID) [PMID 29180619]; LRRC8E (BioGRID) [PMID 29180619]; LSG1 (BioGRID) [PMID 29180619]; LSR (BioGRID) [PMID 29180619]; LSS (BioGRID) [PMID 29180619]; LTF (BioGRID) [PMID 29180619]; LXN (IntAct/BioGRID) [PMID 32296183]; LYZ (BioGRID) [PMID 29180619]; M6PR (BioGRID) [PMID 29180619]; MACROH2A1 (BioGRID) [PMID 29180619, 32521226]; MAD2L1 (BioGRID) [PMID 29180619].
RNF4 interacts with MAF (BioGRID) [PMID 29180619]; MAFA (BioGRID) [PMID 29180619]; MAGEA1 (BioGRID) [PMID 29180619]; MAGEA12 (BioGRID) [PMID 29180619]; MAGED1 (BioGRID) [PMID 29180619]; MAGT1 (BioGRID) [PMID 29180619]; MAIP1 (BioGRID) [PMID 29180619]; MAN1A1 (BioGRID) [PMID 29180619]; MAN1A2 (BioGRID) [PMID 29180619]; MAP3K7 (BioGRID) [PMID 26299341]; MARCHF5 (BioGRID) [PMID 29180619]; MARS1 (BioGRID) [PMID 29180619]; MATR3 (BioGRID) [PMID 29180619]; MAX (BIND) [PMID 12808131]; MAZ (BioGRID) [PMID 29180619]; MBOAT7 (BioGRID) [PMID 29180619]; MCAM (BioGRID) [PMID 29180619]; MCAT (BioGRID) [PMID 29180619]; MCM7 (BioGRID) [PMID 29180619]; MCU (BioGRID) [PMID 29180619]; MCUB (BioGRID) [PMID 29180619]; MDC1 (BioGRID) [PMID 22661230]; MECP2 (BioGRID) [PMID 25355316, 29180619]; MED12 (BioGRID) [PMID 29180619]; MED16 (BioGRID) [PMID 29180619].
RNF4 interacts with MED23 (BioGRID) [PMID 29180619]; MEPCE (BioGRID) [PMID 29180619]; METAP1D (BioGRID) [PMID 29180619]; MFN1 (BioGRID) [PMID 29180619]; MFN2 (BioGRID) [PMID 29180619]; MFSD10 (BioGRID) [PMID 29180619]; MGA (BioGRID) [PMID 29180619, 33961781]; MGAT1 (BioGRID) [PMID 29180619]; MGAT2 (BioGRID) [PMID 29180619]; MGME1 (BioGRID) [PMID 33961781]; MGST1 (BioGRID) [PMID 29180619]; MGST3 (BioGRID) [PMID 29180619]; MIA2 (BioGRID) [PMID 29180619]; MIA3 (BioGRID) [PMID 29180619]; MICAL2 (BioGRID) [PMID 29180619]; MIS18BP1 (BioGRID) [PMID 28951443, 29180619]; MISP (BioGRID) [PMID 32521226]; MKI67 (BioGRID) [PMID 29180619]; MLEC (BioGRID) [PMID 29180619]; MNT (BioGRID) [PMID 29180619]; MOGS (BioGRID) [PMID 29180619]; MORC3 (BioGRID) [PMID 29180619]; MORF4L1 (BioGRID) [PMID 29180619]; MORF4L2 (BioGRID) [PMID 29180619]; MPDU1 (BioGRID) [PMID 29180619].
RNF4 interacts with MPZL1 (BioGRID) [PMID 29180619]; MRC2 (BioGRID) [PMID 29180619]; MRPL27 (BioGRID) [PMID 29180619]; MSMO1 (BioGRID) [PMID 29180619]; MT-CO2 (BioGRID) [PMID 29180619]; MTCH1 (BioGRID) [PMID 29180619]; MTCH2 (BioGRID) [PMID 29180619]; MTDH (BioGRID) [PMID 29180619]; MTPAP (BioGRID) [PMID 29180619]; MTX1 (BioGRID) [PMID 29180619]; MXRA8 (BioGRID) [PMID 29180619]; MYBBP1A (BioGRID) [PMID 29180619]; MYC (BIND/BioGRID) [PMID 12808131, 27653698, 29180619]; MYD88 (IntAct/BioGRID) [PMID 32296183]; MYO1C (BioGRID) [PMID 32521226]; NAA25 (BioGRID) [PMID 29180619]; NAA35 (BioGRID) [PMID 29180619]; NCAM1 (BioGRID) [PMID 29180619]; NCAPD2 (BioGRID) [PMID 29180619]; NCAPD3 (BioGRID) [PMID 29180619]; NCBP1 (BioGRID) [PMID 29180619]; NCEH1 (BioGRID) [PMID 29180619]; NCKAP1 (BioGRID) [PMID 29180619]; NCL (BioGRID) [PMID 29180619]; NCLN (BioGRID) [PMID 29180619].
RNF4 interacts with NCOR2 (BioGRID) [PMID 29180619]; NCSTN (BioGRID) [PMID 29180619]; NDC1 (BioGRID) [PMID 29180619]; NDC80 (BioGRID) [PMID 29180619]; NDUFA9 (BioGRID) [PMID 29180619]; NDUFB11 (BioGRID) [PMID 29180619]; NDUFB3 (BioGRID) [PMID 29180619]; NDUFB5 (BioGRID) [PMID 29180619]; NDUFB8 (BioGRID) [PMID 29180619]; NDUFS6 (BioGRID) [PMID 29180619]; NEDD8 (BioGRID) [PMID 29180619]; NELFB (BioGRID) [PMID 29180619]; NEPRO (BioGRID) [PMID 29180619]; NFASC (BioGRID) [PMID 29180619]; NFATC2IP (IntAct) [PMID 17762865]; NFE2L2 (BioGRID) [PMID 23543742]; NFXL1 (BioGRID) [PMID 29180619]; NIFK (BioGRID) [PMID 29180619]; NKD1 (BioGRID) [PMID 29180619]; NKD2 (BioGRID) [PMID 29180619]; NKRF (BioGRID) [PMID 32521226]; NKX3-1 (IntAct/BioGRID) [PMID 32296183]; NLK (BioGRID) [PMID 29180619]; NMNAT1 (IntAct/BioGRID) [PMID 32296183]; NNT (BioGRID) [PMID 29180619].
RNF4 interacts with NOC2L (BioGRID) [PMID 29180619]; NOC3L (BioGRID) [PMID 29180619]; NOC4L (BioGRID) [PMID 29180619]; NOL11 (BioGRID) [PMID 29180619]; NOL6 (BioGRID) [PMID 29180619]; NOLC1 (BioGRID) [PMID 32521226]; NOM1 (BioGRID) [PMID 29180619]; NONO (BioGRID) [PMID 29180619]; NOP14 (BioGRID) [PMID 29180619]; NOP2 (BioGRID) [PMID 29180619, 32521226]; NOP56 (BioGRID) [PMID 32521226]; NOP58 (BioGRID) [PMID 29180619]; NOP9 (BioGRID) [PMID 29180619]; NOTCH2 (BioGRID) [PMID 29180619]; NOVA2 (BioGRID) [PMID 29180619]; NPM1 (BioGRID) [PMID 29180619]; NPTN (BioGRID) [PMID 29180619]; NR4A1 (BioGRID) [PMID 28622293]; NR4A3 (BioGRID) [PMID 29180619]; NRM (BioGRID) [PMID 29180619]; NSDHL (BioGRID) [PMID 29180619]; NSFL1C (BioGRID) [PMID 29180619]; NSMCE2 (BioGRID) [PMID 29180619]; NSRP1 (BioGRID) [PMID 29180619]; NSUN2 (BioGRID) [PMID 32521226].